Organism: Homo sapiens
Source: Harmonizome dataset Guide to Pharmacology Chemical Ligands of Receptors
Set type: ligand (chemical)
Association: receptor-ligand (chemical) associations by expert curation
Measurement: association by literature curation

Genes (8):
- ADRA2C (adrenoceptor alpha 2C)
- ADRA2A (adrenoceptor alpha 2A)
- DRD2 (dopamine receptor D2)
- DRD3 (dopamine receptor D3)
- DRD4 (dopamine receptor D4)
- HTR2B (5-hydroxytryptamine receptor 2B)
- ADRA1A (adrenoceptor alpha 1A)
- HTR1A (5-hydroxytryptamine receptor 1A)

Gene set: piribedil
Link: http://www.guidetopharmacology.org/GRAC/LigandDisplayForward?ligandId=49
